CREB3 factors activate genes
Homo sapiens, Harmonizome dataset Reactome Pathways 2024

Link: https://reactome.org/PathwayBrowser/#/R-HSA-8874211
Set type: pathway
Association: protein-pathway associations from curated pathways
Measurement: association by literature curation

Genes (9):
CREB3, CREB3L1, CREB3L2, CREB3L3, CREB3L4, CREBRF, DCSTAMP, MBTPS1, MBTPS2
